Organism: Homo sapiens
Source: Harmonizome dataset CCLE Cell Line Gene Expression Profiles
Set type: cell line
Association: gene-cell line associations by differential expression of gene across cell lines
Measurement: gene expression by microarray

High expression (336):
LOC100507516 DAB2IP SORCS2 DEFB127 PROM2 SCPEP1 MUC4 OLR1 PIK3IP1 IFNA5 ZSCAN20 TNFAIP2 GNAO1-AS1 UVRAG-DT ATF7IP IRF1 C16orf78 JAG2 FGD3 TRAFD1 TAPBPL ERVV-1 CFB TTTY11 CLIC3
RFPL3 ATRN UBAP1 RXRA AGAP11 WNT10A GJB4 LOC729506 TRPV6 LOC100506470 TMEM51-AS1 ABCA2 ERP27 SLC29A3 RBMY2FP ERAP2 CDS2 SPRY3 PIGO OR14J1 MIR3936HG APMAP PLAAT4 WDR5B GABRR3
IDO1 PIK3CD-AS1 C1orf74 CPZ PANK2 TBC1D2 DCAF10 ZNFX1 IL17C C16orf54 IL20RB FRMD6-AS1 TNFRSF1A LOC253044 APOL6 OR1C1 ZSCAN4 LOC100129550 CYP3A4 MAN1B1 EPB41L1 NR1I3 ZFY-AS1 NUDT2 DNAJC5G
APOL1 VCP ACSF2 TMC2 SPACA9 MOB3C MYLK-AS1 SERPINA2 ZNF133 ABITRAM GPR107 TIGD2 MYRF-AS1 CLPS PROP1 RPP25L TASP1 APTX HPYR1 ZSCAN1 OR1D2 ING4 FMR1 PLEKHA7 SPRR4
LOC100127974 MMP13 ANKUB1 RARG MAVS OSBPL7 CAST AGRN PRKY OR5I1 RIGI GABRP CA5A TSPAN1 NEK11 JDP2 RHOBTB3 CLDN17 RTP4 PARP14 LOC100505570 SHISA5 RNF213 SUGT1P1 BCORP1
DUOX2 OR1J2 ZNF19 KRT15 PPT1 VAV2 PRDM7 SLX4IP STX17 FMO6P LOC100652824 KRTAP4-2 GRIN2D PAQR7 FAM110A NCCRP1 FLJ31356 INPP1 LOC100270804 LOC647323 TMEM52B GALT KLK5 TRAV10 TINAGL1
FBLN1 ZNF547 DLK2 OR1I1 TMEM230 TMEM51 MMP12 ZBTB5 SPATA31G1 NAALADL2 C3orf49 ENKUR C20orf202 BBOF1 GABARAPL1 TSPO2 BLCAP ABHD12 ERP44 POU2AF3 CFAP276 LOC100505609 FPR3 BPGM OR6W1P
CASP10 APOBEC3A CLTA FAM110C ABO TMEM40 LINC00293 TERB1 RIN2 ACKR3 APOL2 TNFSF10 RNF141 USP9Y DUSP9 IGHE FHIP1A TEDDM1 SLC15A2 PTPRU CHRNA2 TRIM22 ZFYVE26 BANF2 FBXL14
C9orf163 UBOX5 SPATA31H1 LINC00330 OR8B8 CDH3 GBP4 CYP3A7 SDC4 CNGB3 REC114 MEAK7 NOBOX CSNK1G2-AS1 PSMF1 XPR1 DDX60L NSFL1C ALS2CL STOM LOC339568 GSTK1 CASTOR3P SLC9A8 CYP2A13
CROT OLFML2A KCNT1 PDLIM1 CST5 SNCG EXD1 PLXNB2 ATOSB FLT3LG TAAR5 PRDM14 MPPED2 LINC00593 CTSD KCNA4 EXOC3L2 ZC3H12A GYPB CREB3 CASP4 LOC100506431 IL1RAPL2 TMPRSS4 BRWD1-AS1
SRGAP3 ADRB3 MGC34800 OR51I1 GPR87 MBD3L1 TRAM1 IL15RA ERAP1 UBAP2 ARHGEF38 PSEN1 LOC100286922 AGRP TMEM67 SPAG17 GOLGA2 KRT13 FAM181B TXNDC2 MYF5 LAMA5 AOPEP LCNL1 LOC100505718
CARINH TACSTD2 PLEKHG3 CDH23 NCOA7 FLRT3 STK35 LOC100506351 LOC441025 KRTAP4-8 VTCN1 D21S2088E CLIP4 DCTN3 ZNF211 SPDYA EPS8L2 GBP2 ADAMTS13 SPRR2G UTY CALCOCO1 SLC22A14 KCP ATG14
CCDC54 SPATA31E1 SPATA8 ADIRF PIGR CTSH LMX1A DEFB118 KRABD1-AS1 TTC8 SHB LOC400794 BSND MXRA5 TRIM31 CNOT12 SPTA1 ACE2 LOC100129935 CLEC4GP1 CER1 RXFP2 NYAP2 SLC52A3 C1RL-AS1
CASP14 SLCO3A1 CCDC191 SLC22A24 DHRS3 C16orf82 OSR2 SYT2 KLF10 STPG3 NLRP8

Low expression (466):
ING2, REX1BD, GADD45GIP1, AKAP8, CDKN2AIP, MRPS6, PDCD5, ATP5PO, CASP3, EIF3K, METTL3, RASA1, PPAN, EMC9, DUS3L, CLPP, NDUFA13, SNRPD1, TIMM17A, MRPL4, CDC34, DONSON, FARSA, PAICS, SOD1,
TIMM50, PSMD8, PDCD2L, UBE2G2, AHCTF1, DHX9, CENPU, NUP35, MCUR1, CHAF1B, IPO9, RRP1B, SLBP, DNMT1, USF2, CHAF1A, MLLT1, DCK, SRSF3, RANBP6, PARD6A, MRPL34, AMD1, NDUFA11, EXOSC9,
ZNF576, ALKBH6, GPATCH1, C19orf12, MISO1, HMGB1, TIMM29, SON, MRPL39, TCF3, GOLPH3L, CCT3, BEND3, TBCB, C19orf53, ARMC6, CFAP97, H2AZ1, UBA52, POLR2I, ILF2, METTL21A, CCT8, PFDN2, UFSP2,
LAG3, NEDD8, GEMIN7, TIMM44, XAB2, NDUFS7, EIF3G, LONP1, PRDX3, FDPS, PARP2, HNRNPC, ACLY, FDX2, FBL, ACTR3B, PRIMPOL, NDUFB7, USE1, PSMB5, IPO4, FAM216A, CDC37, SERTM1, CFAP298,
ELAVL1, REPIN1, RAD54B, C1orf216, THAP11, POP7, PTPN11, MTR, DDX39A, GART, DMAC2, COXFA4, TMEM64, LSM7, YJU2, ABCB10, RABGGTA, HARS1, C6orf118, TRAPPC11, MZB1, DESI2, HNRNPU, MRPL52, OSGEP,
TMEM147, SUPT16H, LOC100132735, COX18, GET1, SNU13, RNF14, SLC25A15, TRAPPC5, KXD1, VARS1, URI1, CHL1, ACBD6, PFDN1, MRPS12, NR2C2AP, CCNE1, MPDU1, CCT6A, MCM6, XXYLT1, HSPA8, ATG4D, METTL8,
SFXN2, SAFB2, TRMT1, C2orf69, UFC1, TADA1, HNRNPAB, UBL4A, RANBP3, CACYBP, LANCL2, ELOF1, MCMBP, CACTIN, MRPL9, PAQR3, TIMM8A, GCDH, CHCHD3, COA6, E2F3, LIG3, HAX1, TAF5L, RAD1,
RIF1, BYSL, CCDC124, CAD, RPS16, NDUFAF4, CALHM5, SUGP1, POLR3K, DSCC1, PKN1, MRPL15, PGP, GATD3, PNP, LSM4, MAP1S, KCNJ11, INO80E, TRBV7-3, RPS19, RNASEH2A, TRIP13, DTL, GABPA,
TEDC2, ERCC1, PWP2, MCM3, GPATCH4, IPO5, PSMG1, SUMO3, POP4, TOMM40L, PDHB, RNF126, H2AZ2, C5orf34, FEM1A, NME1, CASP8AP2, YRDC, SGTA, TTC3, MRPL55, TOMM6, TNPO2, PSMB4, NGDN,
POLR3G, CDC25A, NAXE, PDSS1, ASNSD1, MCM10, UQCC2, PAXIP1, MRPS14, UBE2Q1, POLR2E, SNAPC3, BABAM1, SRRT, RAD23A, MRPL44, MIS18A, CCDC86, THAP7, PMS1, ARL5A, EEF1E1, TIMM10, UTP25, ATP5MC3,
MRPL54, CHERP, APEX1, DPF2, ZFR, RINT1, COX6B1, TRAPPC10, LETM1, SCAF4, KHSRP, BMP2K, TAF5, POMGNT1, SLC25A33, CYCS, FASTKD4, CTDNEP1, ZNF653, ZWILCH, HAGHL, MAT2A, TOMM22, G6PC3, DDX49,
PUM3, LYAR, ZGRF1, METTL13, PPIF, ILF3, SDAD1, C4orf46, GMNN, KLHL18, DAP3, PEBP1, RFXANK, TELO2, YBEY, ATP5F1D, RBX1, USP44, POLR2J, PEPD, ENOPH1, FAM32A, PET100, LSM2, RRP15,
RAD18, PRMT5, LARP1B, LAGE3, MICOS13, CCDC167, MAD2L1, KLHL8, HSPA9, PIN1, PIP4P1, WDR46, UBE2J1, PNLIP, NHP2, FH, HAT1, GEMIN5, B9D2, NDUFB8, RAB11FIP3, CHEK1, LSM5, STMP1, SRM,
ELP6, MSLN, LINC00327, HAUS6, NEUROD2, MND1, MRPL46, C9orf40, GTPBP3, NDUFAB1, SDHAF1, NUDT9, TIMM13, KRI1, AP1M1, MATR3, DHX30, NOAZFP, SLC35E1, TEX30, NTHL1, HAUS8, GPER1, PFAS, CHML,
UCK2, PPP6R1, HEATR3, SNRNP25, RFC2, C14orf119, TYMS, RAB11B, MASTL, PCA3, SCUBE2, MRPS34, LMBR1, CTPS1, USP13, NDUFAF8, BLTP3A, SLC39A10, LIN9, GTF3A, HEPH, RPS6KB1, FEN1, ROCK1, PSMC3IP,
WDR12, DAZAP1, HAGH, SCT, GXYLT1, SMIM7, PAF1, UBA2, MBL2, RHEB, SAC3D1, RBBP5, RBM42, SRSF7, PLEKHJ1, TAF1A, PUS3, SAFB, UBXN8, NUDCD2, NOM1, VKORC1, NUP88, CTLA4, PAXBP1,
ZNF485, SUV39H2, NUDT1, IMP3, HNRNPCL1, TLCD3B, C1QBP, MDH2, HSF2, U2AF1, LIN37, SENP1, UQCR11, MCM3AP, EPM2A, GINS3, SCAMP3, ZBTB24, ZNF507, SUB1, FUS, RPS6KL1, MIEF1, COPRS, QTRT1,
SSR4P1, ATP13A1, TUBA1B, TTC5, FUZ, MEPCE, LSM10, PSIP1, BAZ1B, MCM7, MRPS25, PLK4, ZC3HC1, CARM1, MTMR12, UBE2B, DCTD, NUP155, COQ10A, AVEN, DHX37, FANCD2, MCM5, TUBB, THAP4,
ALKBH7, LIN54, URB2, NDUFA7, UTP11, CERS2, DHPS, RYR1, RAB11FIP2, PACC1, ZNF511, LTV1, HFM1, NAA38, PRIM2, RPP40

Gene set: SNU1076
cell line derived from upper_aerodigestive_tract (Cancer Cell Line Encyclopedia)
